Organism: Homo sapiens
Source: DisGeNET, all sources
Class: Congenital Abnormality

Score 0.3 or more (19):
RHOA, CCN2, DES, EPO, FOXF1, FOXC2, GATA4, IGF1R, IGF2R, INSR, MYOD1, PIM1, CCL2, STAT3, WNT11, WT1, FGFRL1, KCNQ5, FREM1

Disease: Congenital hernia of foramen of Morgagni
UMLS: C0265699
